Organism: Mus musculus
Source: Alliance of Genome Resources disease annotations
Evidence codes: IEA electronic annotation; TAS traceable author statement

Associated genes (14):
- Crh (corticotropin releasing hormone): implicated via orthology, IEA based on Crh (Rno) | implicated, TAS (Tg(Crh)227.1Pbl) PMID:1597149
- Cyp11b2 (cytochrome P450, family 11, subfamily b, polypeptide 2): implicated via orthology, IEA based on CYP11B1 (Hsa), CYP11B2 (Hsa)
- Serpina1e (serine (or cysteine) peptidase inhibitor, clade A, member 1E): marker via orthology, IEA based on Serpina1 (Rno)
- Drd2 (dopamine receptor D2): implicated, TAS (Drd2<tm1Ebo>) PMID:9717839
- Serpina1c (serine (or cysteine) peptidase inhibitor, clade A, member 1C): marker via orthology, IEA based on Serpina1 (Rno)
- Rr609: implicated, TAS (Rr609<m1H>) PMID:24302625
- Ren2 (renin 2 tandem duplication of Ren1): marker via orthology, IEA based on REN (Hsa)
- Serpina1b (serine (or cysteine) preptidase inhibitor, clade A, member 1B): marker via orthology, IEA based on Serpina1 (Rno)
- Serpina1a (serine (or cysteine) peptidase inhibitor, clade A, member 1A): marker via orthology, IEA based on Serpina1 (Rno)
- Nr3c1 (nuclear receptor subfamily 3, group C, member 1): implicated, TAS (Nr3c1<tm2Gsc>) PMID:10471508
- Cybb (cytochrome b-245, beta polypeptide): marker via orthology, IEA based on Cybb (Rno)
- Serpina1d (serine (or cysteine) peptidase inhibitor, clade A, member 1D): marker via orthology, IEA based on Serpina1 (Rno)
- Ren1 (renin 1 structural): marker via orthology, IEA based on REN (Hsa)
- Cyp11b1 (cytochrome P450, family 11, subfamily b, polypeptide 1): implicated via orthology, IEA based on CYP11B1 (Hsa), CYP11B2 (Hsa)

Further genes annotated to more specific terms (12):
Armc5, Bsnd, Cacna1h, Clcn2, Clcnka, Clcnkb, Gnas, Kcnj1, Kcnj5, Kdm1a, Maged2, Slc12a1

Disease: primary hyperaldosteronism
An adrenal gland hyperfunction disease that results in the overproduction of aldosterone by the adrenal glands.
Identifier: DOID:446
Synonyms: aldosteronism; hyperaldosteronism; primary aldosteronism
Parent terms: is a adrenal gland hyperfunction
Child terms with annotated genes: familial hyperaldosteronism (3); ACTH-independent macronodular adrenal hyperplasia (3); glucocorticoid-remediable aldosteronism (2); Bartter disease (6)
